Transcription factor: HEYL (hes related family bHLH transcription factor with YRPW motif like)
Species: Homo sapiens
Database: TransmiR v3, ChIP-seq

Level 1: binding at a predicted promoter (1):
- hsa-mir-12136

Level 2: binding at a promoter supported by high-throughput data (2):
hsa-mir-4485, hsa-mir-6723
